LDLRAD2
Homo sapiens, miEAA, miRTarBase mature

microRNAs (7):
hsa-miR-6784-5p, hsa-miR-7106-3p, hsa-miR-1292-3p, hsa-miR-6762-5p, hsa-miR-3974, hsa-miR-7113-3p, hsa-miR-6845-5p
